# positive regulation of lipase activity

Organism: Homo sapiens
Source: Harmonizome dataset GO Biological Process Annotations 2025
Set type: biological process
Association: gene-biological process associations from curated gene annotations
Measurement: association by literature curation

Any process that increases the frequency, rate or extent of lipase activity, the hydrolysis of a lipid or phospholipid. (Gene Ontology, GO_0060193)

Genes (10):
FGFR2 FGFR1 RHOC PDPK1 PLIN5 APOC2 RHOA PNLIP FGFR3 PLA2G5

Link: http://amigo.geneontology.org/amigo/term/GO:0060193
